protein localization to secretory granule
Macaca mulatta, Gene Ontology annotations

A process in which a protein is transported to, or maintained in, a location within a secretory granule.

Identifier: GO:0033366
Synonyms: protein localisation in secretory granule; protein localization in secretory granule
Parent terms: is a protein localization to organelle
Child terms with annotated genes: protein localization to mast cell secretory granule (1); protein localization to T cell secretory granule (1)
Aspect: biological process
Evidence codes: IBA biological aspect of ancestor

Genes annotated directly (1):
- SCG3 (secretogranin III): involved in, IBA

Further genes annotated to more specific terms (1):
SRGN
